UDP biosynthetic process
Candida albicans SC5314, Gene Ontology annotations

The chemical reactions and pathways resulting in the formation of UDP, uridine (5'-)diphosphate.

Identifier: GO:0006225
Synonyms: UDP anabolism; UDP biosynthesis; UDP formation; UDP synthesis
Parent terms: is a pyrimidine ribonucleoside diphosphate biosynthetic process; is a pyrimidine ribonucleotide biosynthetic process; is a UDP metabolic process
Aspect: biological process
Evidence codes: IBA biological aspect of ancestor

Genes annotated directly (1):
- URA6 (bifunctional uridylate/adenylate kinase): involved in, IBA
